# Enilconazole

Organism: Homo sapiens
Source: DSigDB
Evidence: PubChem bioassay activity

Targets (6):
- ESR1 (estrogen receptor 1): ER Potency (uM) 48.5577 uM; Potency 54.4827 uM
- HSPB1 (heat shock protein family B (small) member 1): Ratio Potency (uM) 33.3603 uM; Ratio Potency (uM) 52.0263 uM
- AHR (aryl hydrocarbon receptor): AhR Potency (uM) 8.66127 uM; AhR Potency (uM) 9.14657 uM
- CYP19A1 (cytochrome P450 family 19 subfamily A member 1): Potency 0.3869 uM; Potency 0.4328 uM
- AR (androgen receptor): Potency 39.0142 uM; Potency 54.6489 uM; Potency 61.1306 uM
- NR1H4 (nuclear receptor subfamily 1 group H member 4): Potency 34.6654 uM; Ratio Potency (uM) 49.116 uM
